# utilization of nitrogen source: decreased (gamma-aminobutyrate)

Organism: Saccharomyces cerevisiae S288C
Source: Saccharomyces Genome Database phenotype annotations

Genes whose perturbation gives this phenotype (2):
- UGA3 (Uga3p): reduction of function, classical genetics PMID:2406136
- DAL81 (Dal81p): reduction of function, classical genetics PMID:2406136

Parent terms: is a utilization of nitrogen source: decreased
